Organism: Mus musculus
Source: miEAA, miRTarBase mature

microRNAs (7):
- mmu-miR-712-5p
- mmu-miR-1904
- mmu-miR-3098-3p
- mmu-miR-145a-5p
- mmu-miR-544-3p
- mmu-miR-143-3p
- mmu-miR-741-3p

microRNA set: Prkce
